Organism: Mus musculus
Source: miEAA, GO Annotations indirect mature

microRNAs (17):
mmu-miR-433-3p, mmu-miR-9-5p, mmu-miR-3065-5p, mmu-miR-434-5p, mmu-miR-1192, mmu-miR-433-5p, mmu-miR-434-3p, mmu-miR-15a-5p, mmu-miR-431-5p, mmu-miR-495-3p, mmu-miR-23b-3p, mmu-let-7b-5p, mmu-miR-136-5p, mmu-miR-340-5p, mmu-miR-223-3p, mmu-miR-425-5p, mmu-miR-127-3p

microRNA set: skeletal muscle satellite cell proliferation (GO:0014841)
